# anterograde dendritic transport of neurotransmitter receptor complex

Organism: Mus musculus
Source: Gene Ontology annotations
Aspect: biological process
Evidence codes: IBA biological aspect of ancestor; IDA direct assay; IMP mutant phenotype; ISO sequence orthology

The directed movement of a neurotransmitter receptor complex along microtubules in nerve cell dendrites towards the postsynapse.

Genes annotated directly (9):
- Kif5b (kinesin family member 5B): involved in, IBA
- Kif5a (kinesin family member 5A): involved in, IDA (occurs in brain) PMID:11986669; IMP (occurs in brain) PMID:11986669; IBA
- Septin9 (septin 9): involved in, ISO
- Kifap3 (kinesin-associated protein 3): involved in, IDA (occurs in glutamatergic synapse; occurs in hippocampal formation) PMID:31746486; IMP (occurs in glutamatergic synapse; occurs in hippocampal formation) PMID:31746486
- Kif3b (kinesin family member 3B): involved in, IDA (occurs in glutamatergic synapse; occurs in hippocampal formation) PMID:31746486; IMP PMID:31746486; IMP (occurs in glutamatergic synapse; occurs in hippocampal formation) PMID:31746486
- Kif17 (kinesin family member 17): involved in, IDA (occurs in hippocampal formation) PMID:22514311; IMP (occurs in hippocampal formation) PMID:22514311; IBA
- Kif5c (kinesin family member 5C): involved in, IBA
- Kifc2 (kinesin family member C2): involved in, IBA
- Kif3a (kinesin family member 3A): involved in, IDA (occurs in glutamatergic synapse; occurs in hippocampal formation) PMID:31746486; IMP (occurs in glutamatergic synapse; occurs in hippocampal formation) PMID:31746486

Identifier: GO:0098971
Parent terms: is a receptor localization to synapse; is a anterograde dendritic transport
